Set: PMC10248086-BLOODA ADV-2022-008787-mmc5.xlsx-CEBPA-TF CEBPA
Species: Homo sapiens
Database: Enrichr library Rummagene transcription factors
Study: PMC10248086
Set type: gene sets mined from supplementary tables of open-access papers
Resource: https://rummagene.com/

Genes (94):
- ABL1 (ABL proto-oncogene 1, non-receptor tyrosine kinase)
- AHR (aryl hydrocarbon receptor)
- APC (APC regulator of Wnt signaling pathway)
- AR (androgen receptor)
- ATF1 (activating transcription factor 1)
- ATF2 (activating transcription factor 2)
- ATF4 (activating transcription factor 4)
- ATF5 (activating transcription factor 5)
- BCL6 (BCL6 transcription repressor)
- BRCA1 (BRCA1 DNA repair associated)
- CEBPB (CCAAT enhancer binding protein beta)
- CEBPD (CCAAT enhancer binding protein delta)
- CEBPE (CCAAT enhancer binding protein epsilon)
- CREB1 (cAMP responsive element binding protein 1)
- CTCF (CCCTC-binding factor)
- CTNNB1 (catenin beta 1)
- DDIT3 (DNA damage inducible transcript 3)
- E2F1 (E2F transcription factor 1)
- E2F4 (E2F transcription factor 4)
- EGR1 (early growth response 1)
- EGR2 (early growth response 2)
- EP300 (EP300 lysine acetyltransferase)
- ERG (ETS transcription factor ERG)
- ESR1 (estrogen receptor 1)
- ETS1 (ETS proto-oncogene 1, transcription factor)
- ETS2 (ETS proto-oncogene 2, transcription factor)
- EZH2 (enhancer of zeste 2 polycomb repressive complex 2 subunit)
- FOS (Fos proto-oncogene, AP-1 transcription factor subunit)
- FOXA1 (forkhead box A1)
- FOXM1 (forkhead box M1)
- FOXO1 (forkhead box O1)
- GATA3 (GATA binding protein 3)
- GATA4 (GATA binding protein 4)
- GFI1 (growth factor independent 1 transcriptional repressor)
- GLI1 (GLI family zinc finger 1)
- HDAC1 (histone deacetylase 1)
- HDAC11 (histone deacetylase 11)
- HDAC2 (histone deacetylase 2)
- HDAC3 (histone deacetylase 3)
- HDAC4 (histone deacetylase 4)
- HDAC5 (histone deacetylase 5)
- HIC1 (HIC ZBTB transcriptional repressor 1)
- HIF1A (hypoxia inducible factor 1 subunit alpha)
- HNF1A (HNF1 homeobox A)
- HNF4A (hepatocyte nuclear factor 4 alpha)
- HOXA1 (homeobox A1)
- ING4 (inhibitor of growth family member 4)
- IRF1 (interferon regulatory factor 1)
- JUN (Jun proto-oncogene, AP-1 transcription factor subunit)
- JUNB (JunB proto-oncogene, AP-1 transcription factor subunit)
- JUND (JunD proto-oncogene, AP-1 transcription factor subunit)
- LEF1 (lymphoid enhancer binding factor 1)
- MNDA (myeloid cell nuclear differentiation antigen)
- MYB (MYB proto-oncogene, transcription factor)
- NCOR2 (nuclear receptor corepressor 2)
- NF1 (neurofibromin 1)
- NFKB1 (nuclear factor kappa B subunit 1)
- NR1I2 (nuclear receptor subfamily 1 group I member 2)
- OTX2 (orthodenticle homeobox 2)
- PARP1 (poly(ADP-ribose) polymerase 1)
- PGR (progesterone receptor)
- POU2F1 (POU class 2 homeobox 1)
- POU2F2 (POU class 2 homeobox 2)
- PPARG (peroxisome proliferator activated receptor gamma)
- PYHIN1 (pyrin and HIN domain family member 1)
- RB1 (RB transcriptional corepressor 1)
- REL (REL proto-oncogene, NF-kB subunit)
- RELA (RELA proto-oncogene, NF-kB subunit)
- RUNX1 (RUNX family transcription factor 1)
- RXRA (retinoid X receptor alpha)
- SATB1 (SATB homeobox 1)
- SIRT1 (sirtuin 1)
- SMAD4 (SMAD family member 4)
- SP1 (Sp1 transcription factor)
- SPI1 (Spi-1 proto-oncogene)
- STAT1 (signal transducer and activator of transcription 1)
- STAT3 (signal transducer and activator of transcription 3)
- STAT4 (signal transducer and activator of transcription 4)
- TBP (TATA-box binding protein)
- TBX21 (T-box transcription factor 21)
- TCF4 (transcription factor 4)
- TP53 (tumor protein p53)
- TWIST1 (twist family bHLH transcription factor 1)
- TWIST2 (twist family bHLH transcription factor 2)
- VDR (vitamin D receptor)
- WT1 (WT1 transcription factor)
- XBP1 (X-box binding protein 1)
- YY1 (YY1 transcription factor)
- ZNF382 (zinc finger protein 382)
- ZNF486 (zinc finger protein 486)
- ZNF506 (zinc finger protein 506)
- ZNF679 (zinc finger protein 679)
- ZNF722 (zinc finger protein 722)
- ZNF735 (zinc finger protein 735)
